superficial stratum of p2B
Mus musculus (genes given as human orthologs), Harmonizome dataset Allen Brain Atlas Adult Mouse Brain Tissue Gene Expression Profiles

Set type: tissue
Association: gene-tissue associations by differential expression of gene across tissues
Measurement: gene expression by in situ hybridization

High expression (188):
CFTR, LIX1, TMEM132C, SLC10A1, LYZL4, CST3, NTSR1, KCND3, MAGEH1, GUCY2C, LBH, SLC6A3, ALDH1A1, VWCE, CHRNB3, F13B, UBE3D, CHRNA5, KLHL1, PABPC4L, DENND1B, CPXM2, FBLN1, CABYR, ISL2,
SPATS2L, BEND5, EN1, SPAG1, UGT1A1, FOXA1, BRI3BP, LDOC1, TMOD2, TP53I13, PRMT7, SPEM1, NTN1, ARSK, APOE, PARM1, EFCAB5, KCNS3, ICAM4, DDC, CD200R1, THBS1, PUF60, LETM2, C1QA,
LRRC3B, ANKRD34B, IGF2, IAPP, FGL2, PABPC4, SYCP1, MYOC, ST13, CHRNA4, DPPA5, AGK, PAX5, OARD1, PNPLA2, MFNG, NTMT1, CHRM5, DNAAF11, ASF1A, GFRA1, DHRS7C, ANXA1, CCL19, TNFRSF17,
RETREG1, FANK1, SLC10A4, SLC27A3, RIOK2, STYXL1, MAGI3, SPATS1, TSLIG3C, FGF3, SPATA19, PUM3, CSHL1, NDUFA5, FAM184A, MYL9, BUD23, IFFO2, HEXB, ZFYVE19, IL31RA, SPTY2D1, SCGB3A1, SEMA6D, MRPL21,
SLC13A3, LUM, EIF5A, ITGB6, CCND3, SLAIN2, BNIP2, TRIM68, FCHSD1, CMBL, NOTCH3, IGSF10, P2RY10, SIRT3, ZNF420, DTNB, GGT1, MUC20, DPPA4, TAP2, PTGIS, ECH1, F2R, ALDH5A1, HINT3,
RHEBL1, GET3, VASH2, COX7A2L, GPR158, LAIR1, CNBD2, OSBPL11, LAP3, RNASE4, SLC18A2, LMO2, PRAF2, FCGRT, BICRA, MGP, IL13RA1, APBA1, CWC15, CFH, FBXL4, BLOC1S6, METTL13, SFTPD, SKIDA1,
MRGPRF, TUBB2A, AWAT2, PBX3, NDUFB4, NARF, WDR25, CEP41, KRT25, SBF1, RET, AK1, NUTF2, AREG, CYP2F1, UNG, SBNO2, ISG20, PITX2, ABCA1, LOC100129520, HLA-DQA1, NUP42, NOP14, KDF1,
ASPN, ALDH1L2, C2CD3, RETSAT, ALDH1L1, VILL, YTHDF3, AMACR, SOX21, MYLK, DCPH1, FBN1, GCH1

Low expression (314):
PCDHA13, C4orf17, STPG3, FOXA3, GCFC2, RNF19B, CBFB, TNFAIP8, CDK6, KRT82, GOLGA7B, GPRC5A, GTF2A1, SPATA22, SYCP3, TMEM215, PRKD1, OMD, COBLL1, AWAT1, SLURP1, LCN6, TRPV2, RRM2, COX18,
POLH, FSTL4, HIVEP3, ZNF408, NPB, CIB1, CACTIN, OTOF, MAGEB5, TPGS2, STYXL2, CASP16P, ZIC3, H1-3, MYBPC1, MARS2, ERICH6, RBFOX1, ZNF800, C10orf90, NPVF, IL22RA1, LIMK1, GDPD5, TFPI2,
DYNC2I1, GABPA, SOSTDC1, FOXN2, SYDE2, COL27A1, FOXN4, PRSS33, MSH6, OAS2, EFCC1, MYO9B, MSH5, UMODL1, DIPK1C, LNX1, GML, ZCCHC3, EOMES, ZNF274, SMYD1, SDF2L1, PRIM1, CCDC169-SOHLH2, PLIN1,
GPSM3, GLIPR2, TUBGCP6, ZNF394, EEF2KMT, INS, SHOC1, CCDC57, QTRT1, REG3A, SMARCA4, ANKRD44, DUSP4, SLC13A1, CNTN3, CDC26, ZNF502, REV3L, RECQL4, ZNF729, PRDM10, MAP3K5, CABLES1, IL5RA, GSTM2,
GPATCH2, MSL2, PPARGC1B, TMEM52, FRAS1, MYO3A, ZNF771, SRARP, PLAC8L1, ERICH3, MDGA2, RALGAPB, VSIG10L, STXBP5L, CYTH2, TBC1D30, TRIM8, TESK1, SNAPC2, RFTN2, CEP152, LAPTM4B, SHC4, SUN3, CKLF,
KCP, KCNK7, CEACAM1, ATF1, BCORL1, NOG, MGAT4B, LIPT2, GIPR, GSTM1, DPP8, SMYD3, GGN, KIF21B, SPAG6, DLG5, TCTN2, NFAM1, AMBP, SUPT6H, AKAP14, ADRA2B, RNASEH1, ING2, MED20,
TMEM273, KLHL32, PCLAF, ZFP90, EGLN1, SLX4IP, GGPS1, SGO1, P3H2, CXorf65, ADRA1A, HBEGF, IHO1, CBR4, CYB5R2, ACAP3, RNF41, TTLL4, ELAPOR2, TRHDE, ADTRP, GMEB2, RBM15, MAP2K2, MRPS24,
CLOCK, NEB, NAA30, RHBDL3, SS18, ABCG8, EHMT1, TEX28, PRKCQ, SLF1, TM2D2, RALGPS1, LOC100505767, SYNDIG1, GALNT4, NPR1, DUSP9, PUS3, SATB2, PIK3CB, ZNF384, CDKN2A, AMT, RDH12, MROH9,
CD72, RHOT1, CRIM1, ATR, PPP1R15B, KIF26A, ITPR3, GPR35, TATDN3, EMC10, MIDN, JUND, TLN2, SKA1, RIN3, B3GNT7, SRSF7, ANKRD35, MPHOSPH10, DMXL1, SETD2, FAM227A, FGF7, GPAT3, WSCD2,
RBM44, NUP153, ZNF595, TRIM42, MTMR3, CEP20, PUM1, CATSPERZ, TIPARP, RASEF, GNAI3, GPR176, RIPK2, LYPD6, LILRB4, PHF3, SF3B1, PDIA2, RNF7, DPY19L1, UBE2E1, METAP1, PTK7, TOMM34, TNFSF8,
ADAMTS15, R3HDM4, MARCHF7, SLC40A1, CEP128, C8G, DTWD1, IRF4, DNMT3A, FGFRL1, CTSG, SLC30A7, SPATC1L, GAS2L3, ST8SIA4, LSMEM1, DHRS9, AGXT2, SELE, ENDOU, LRRN4, PRR15L, PTPN7, EML1, CA1,
LIG4, AGA, MAST4, ZHX3, CACNA2D4, PLEKHG4, NRG3, LOC102288414, LY96, OSBPL1A, CATSPER1, POLQ, MTRFR, SPOUT1, SNX31, SNX29, NASP, TRIM10, LOC730159, MEIG1, MYBPH, SOCS3, LMNB1, ADAM11, CYB5R4,
RHOF, LYG2, TAPT1, MED10, SELENBP1, ANGPTL4, PAK1, TPRKB, ERBIN, CBL, MAPK15, CAMKK2, BTNL2, ORMDL2
